Organism: Homo sapiens
Source: GenCC gene-disease validity submissions

Genes (1):
- EDC3 (enhancer of mRNA decapping 3): limited (autosomal recessive, Labcorp Genetics (formerly Invitae)) PMID:25701870; limited (autosomal recessive, PanelApp Australia) PMID:25701870 PMID:29685133

Disease: intellectual developmental disorder, autosomal recessive 50
Identifier: MONDO:0014649
